Organism: Mus musculus
Source: MSigDB 2026.2.Mm, GO molecular function

Members (5):
- Adra2a (adrenergic receptor, alpha 2a)
- Adra2b (adrenergic receptor, alpha 2b)
- Adra2c (adrenergic receptor, alpha 2c)
- Adrb3 (adrenergic receptor, beta 3)
- Drd4 (dopamine receptor D4)

Set: GOMF_EPINEPHRINE_BINDING
epinephrine binding
Exact source: GO:0051379
